# Fascin family (FSCN)

Organism: Homo sapiens
Source: HGNC gene groups

Fascins are actin-binding proteins that cross-link filamentous actin into tightly packed parallel bundles. These bundles are important for the organization and morphology of an extremely diverse set of sub-cellular structures that include dynamic and stable cell-surface protrusions, stress fibres, and the specialized actin bundles of photoreceptor and stereocilia cells. References: PMID:21618240.

Members (3):
- FSCN1 (fascin actin-bundling protein 1)
- FSCN2 (fascin actin-bundling protein 2, retinal)
- FSCN3 (fascin actin-bundling protein 3)

Identifier: HGNC group 3
